Apneic episodes in infancy
Homo sapiens, Human Phenotype Ontology gene annotations

Recurrent episodes of apnea occurring during infancy.

Identifier: HP:0005949
Parent terms: is a Apnea

Genes with this phenotype in their diseases (15):
- NDUFS8 (NADH:ubiquinone oxidoreductase core subunit S8): mitochondrial complex I deficiency, nuclear type 2 (OMIM:618222, 1/1)
- SCN5A (sodium voltage-gated channel alpha subunit 5): sudden infant death syndrome (OMIM:272120)
- CC2D2A (coiled-coil and C2 domain containing 2A): COACH Syndrome 2 (OMIM:619111, 1/1)
- NACC1 (nucleus accumbens associated 1): Severe neurodevelopmental disorder with feeding difficulties-stereotypic hand movement-bilateral cataract (ORPHA:500545, occasional)
- PLA2G6 (phospholipase A2 group VI): PLA2G6-related neurodegeneration, infantile-onset (ORPHA:35069, very rare)
- ACADSB (acyl-CoA dehydrogenase short/branched chain): 2-methylbutyryl-CoA dehydrogenase deficiency (OMIM:610006)
- SGSM3 (small G protein signaling modulator 3): autosomal recessive intellectual developmental disorder 84 (OMIM:620401, 1/1)
- IBA57 (iron-sulfur cluster assembly factor IBA57): Multiple mitochondrial dysfunctions syndrome type 3 (ORPHA:363424, occasional)
- SCN4A (sodium voltage-gated channel alpha subunit 4): potassium-aggravated myotonia (OMIM:608390)
- RBMX (RNA binding motif protein X-linked): Severe X-linked intellectual disability, Gustavson type (ORPHA:3078, frequent)
- NFU1 (NFU1 iron-sulfur cluster scaffold): Multiple mitochondrial dysfunctions syndrome type 1 (ORPHA:401869, occasional)
- FBP1 (fructose-bisphosphatase 1): Fructose-1,6-bisphosphatase deficiency (ORPHA:348, occasional)
- HACD1 (3-hydroxyacyl-CoA dehydratase 1): congenital myopathy 11 (OMIM:619967, 3/7)
- FGF13 (fibroblast growth factor 13): developmental and epileptic encephalopathy, 90 (OMIM:301058, 5/7)
- WSB2 (WD repeat and SOCS box containing 2): Luo-Agrawal neurodevelopmental syndrome (OMIM:621552, 1/1)
